Cell type: Monocyte, Lung, Non-small Cell Lung Cancer
Species: Homo sapiens
Database: CellMarker 2.0
Cell Ontology: CL:0000576
Papers: Single-Cell RNA Sequencing Reveals the Heterogeneity of Tumor-Associated Macrophage in Non-Small Cell Lung Cancer and Differences Between Sexes. Frontiers in immunology 2021 (PMID 34804043)
Tissue: Lung
Condition: Non-small Cell Lung Cancer

Marker genes (2):
- CD14 (CD14 molecule): experiment (PMID 34804043)
- FCGR3A (Fc gamma receptor IIIa): reported as CD16; experiment (PMID 34804043)
